Organism: Xenopus tropicalis
Source: Gene Ontology annotations
Aspect: molecular function
Evidence codes: IBA biological aspect of ancestor; IEA electronic annotation

Genes annotated directly (1):
- csnk2b: enables, IEA; IBA

Genes annotated directly: enables, IBA (6):
atg13 gcn1 prkag3 kidins220 prkag2 prkag1

Further genes annotated to more specific terms (111):
ccnd1, ccnb3, ccnc, ccnb2, nrg1, parp6, ccnk, ccnb5, epo, mob1b, ccnb1.2, spry2, cdknx, ankrd42, parp16, fam20a.2, ccno, prkar1b, alkal1, ccna1, grm5, stk11, ibtk, mob2, strada,
igf2, ccnl2, ccnq, prkrip1, ccnl1, inka1, alkal2, cab39l, deptor, prkar1a, mnat1, prex2, ccni, ccne1, ccny, ccni2, tpx2, gprc5cl2, samd15, cdkn2b, ccna2, rplp1, afap1l2, etaa1, gprc5a,
inka2, cks1b, ccne2, pkia, spry3, gprc5cl1, prex1, ccnt1, ccnh, sh3bp5l, dbf4b, ccnyl1, ccnd2, pkib, dbf4, deptorl, mob3a, stradb, LOC100498128, LOC100488442, igf3, LOC105947858, ripply2, ccnp, agrn,
rhebl1, cab39, pkig, pak1ip1, parp8, ccnj, ccnt2, cdkn1a, ccnb1, mob2.2, camk2n2, cdkn2d, mob3b, cdkn1b, gprc5b, prkar2a, hexim1, ccnf, cnppd1, fam20a, cdkn2c, spry1, cdk5r1, prkar2b, cks2,
cdk5r2, spry4, dele1, LOC101733718, rgcc, mob1a, asb8, rheb, camk2n1, mob3c, ccndx

GO term: protein kinase regulator activity
Modulates the activity of a protein kinase, an enzyme which phosphorylates a protein.
Identifier: GO:0019887
Parent terms: is a kinase regulator activity
Child terms with annotated genes: protein kinase inhibitor activity (34); cAMP-dependent protein kinase regulator activity (8); calcium-dependent protein kinase regulator activity (1); cyclin-dependent protein kinase regulator activity (47); protein kinase activator activity (50)
